Disease: autosomal recessive congenital ichthyosis 14
Species: Homo sapiens
Database: Alliance of Genome Resources disease annotations
Description: An autosomal recessive congenital ichthyosis that is characterized by lamellar ichthyosis, ectropion, eclabium and hyperkeratosis that has material basis in homozygous or compound heterozygous mutation in the SULT2B1 gene on chromosome 19q13.
Identifier: DOID:0080258
Synonyms: ARCI14; SULT2B1-RELATED CONDITION
Parent terms: is a autosomal recessive congenital ichthyosis
Evidence codes: IAGP association of genotype and phenotype

Associated genes (1):
- SULT2B1 (sulfotransferase family 2B member 1): implicated, IAGP
